Transcription factor: cwo (clockwork orange)
Species: Drosophila melanogaster
Database: TFLink, small- and large-scale evidence

Targets (5):
- Asator (asator)
- CG32017 (uncharacterized protein)
- Kif3C (Kinesin family member 3C)
- per (period)
- prage (prage)
